Liver sinusoid endothelial cell(LSECs), Liver
Mus musculus, CellMarker 2.0

Papers: Temporal analyses of postnatal liver development and maturation by single-cell transcriptomics. Developmental cell 2022 (PMID 35134346)
Tissue: Liver
Condition: normal

Marker genes (2):
- Lyve1 (lymphatic vessel endothelial hyaluronan receptor 1): experiment (PMID 35134346)
- Stab2 (stabilin 2): experiment (PMID 35134346)
